Organism: Mus musculus
Source: miEAA, GO Annotations indirect mature

microRNAs (9):
mmu-miR-133a-5p, mmu-miR-139-5p, mmu-miR-146a-3p, mmu-miR-146a-5p, mmu-miR-146b-5p, mmu-miR-34a-3p, mmu-miR-34a-5p, mmu-miR-34c-5p, mmu-miR-380-3p

microRNA set: positive regulation of ephrin receptor signaling pathway (GO:1901189)
